# regulation of immune response

Organism: Rattus norvegicus
Source: Gene Ontology annotations
Aspect: biological process
Further genes annotated only to more specific terms: 979
Evidence codes: IBA biological aspect of ancestor; IDA direct assay; IEA electronic annotation; ISO sequence orthology; ISS sequence or structural similarity; TAS traceable author statement

Any process that modulates the frequency, rate or extent of the immune response, the immunological reaction of an organism to an immunogenic stimulus.

Genes annotated directly (14):
- Gpr108 (G protein-coupled receptor 108): involved in, ISS; ISO
- Btnl7 (butyrophilin-like 7): involved in, TAS PMID:15259006
- Lag3 (lymphocyte activating 3): involved in, ISS; IEA; ISO
- Cd40 (CD40 molecule): acts upstream of or within, ISO | involved in, IEA
- Fcer1g (Fc epsilon receptor Ig): acts upstream of or within, ISO | involved in, IEA
- Btnl8 (butyrophilin-like 8): involved in, TAS PMID:15259006
- Fkbp1a (FKBP prolyl isomerase 1A): involved in, ISO
- Spn (sialophorin): acts upstream of or within, ISO | involved in, IBA
- Fgl1 (fibrinogen-like 1): involved in, ISS; IBA; ISO
- Il4 (interleukin 4): acts upstream of or within, ISO | involved in, IBA
- Syk (spleen associated tyrosine kinase): involved in, IDA PMID:12417718; IEA
- Gal (galanin and GMAP prepropeptide): involved in, TAS PMID:12119556
- Washc1 (WASH complex subunit 1): involved in, ISO
- Sppl2b (signal peptide peptidase-like 2B): involved in, ISS; ISO

Genes annotated directly: involved in, IBA (6):
Card10, Card9, Inpp5d, Inppl1, Otud5, Pdcd1

Genes annotated directly: involved in, IEA (9):
- Vav1 (vav guanine nucleotide exchange factor 1)
- Hcst (hematopoietic cell signal transducer)
- Csk (C-terminal Src kinase)
- Cd247 (Cd247 molecule)
- Pianp (PILR alpha associated neural protein)
- Cd200 (Cd200 molecule)
- Vsir (V-set immunoregulatory receptor)
- Cd8b (CD8 subunit beta)
- Cd200l1 (CD200 molecule like 1)

Genes annotated directly: acts upstream of or within, ISO (16):
- Card11 (caspase recruitment domain family, member 11)
- Cd1d1 (CD1d1 molecule)
- Cd276 (Cd276 molecule)
- Cgas (cyclic GMP-AMP synthase)
- Dnase2 (deoxyribonuclease 2, lysosomal)
- Fcgr1a (Fc gamma receptor 1A)
- Fcgr2a (Fc gamma receptor 2A)
- Ifng (interferon gamma)
- LOC134481532 (low affinity immunoglobulin gamma Fc region receptor III)
- Ptprd (protein tyrosine phosphatase, receptor type, D)
- Sac3d1 (SAC3 domain containing 1)
- Sh2b2 (SH2B adaptor protein 2)
- Tbx21 (T-box transcription factor 21)
- Tnfrsf13c (TNF receptor superfamily member 13C)
- Tnfsf13 (TNF superfamily member 13)
- Tnfsf13b (TNF superfamily member 13b)

Genes annotated directly: involved in, IEA; ISO (8):
- Cd22 (CD22 molecule)
- Smad3 (SMAD family member 3)
- Dennd1b (DENN domain containing 1B)
- Sh2d1a (SH2 domain containing 1A)
- Sppl2a (signal peptide peptidase-like 2A)
- Nfkbiz (NFKB inhibitor zeta)
- Entpd7 (ectonucleoside triphosphate diphosphohydrolase 7)
- Siglecg (sialic acid binding Ig-like lectin G)

Identifier: GO:0050776
Parent terms: is a regulation of immune system process; is a regulation of response to stimulus
Regulates: regulates immune response
Child terms with annotated genes: immune response-regulating signaling pathway (331); regulation of adaptive immune response (239); regulation of type 2 immune response (32); regulation of immune response to tumor cell (44); regulation of inflammatory response to antigenic stimulus (47); regulation of humoral immune response (57); regulation of eosinophil degranulation (3); regulation of neutrophil degranulation (10); regulation of memory T cell differentiation (9); regulation of innate immune response (530); regulation of T-helper cell differentiation (45); negative regulation of immune response (213); positive regulation of immune response (693); regulation of antigen receptor-mediated signaling pathway (84); regulation of Fc receptor mediated stimulatory signaling pathway (15); regulation of plasma cell differentiation (4); regulation of T cell activation via T cell receptor contact with antigen bound to MHC molecule on antigen presenting cell (5)
